# regulation of histone methylation

Organism: Homo sapiens
Source: Harmonizome dataset GO Biological Process Annotations 2023
Set type: biological process
Association: gene-biological process associations from curated gene annotations
Measurement: association by literature curation

Any process that modulates the frequency, rate or extent of the covalent addition of methyl groups to histones. (Gene Ontology, GO_0031060)

Genes (10):
BAZ2A, CTR9, EHMT1, EHMT2, FAM47E, MTHFR, RRP8, SIRT1, SMARCA5, SUV39H1

Link: http://amigo.geneontology.org/amigo/term/GO_0031060
